Measles
Homo sapiens, Enrichr library Rare Diseases AutoRIF Gene Lists

Set type: genes associated with a disease
Resource: https://amp.pharm.mssm.edu/geneshot/

Genes (103):
- TLR3 (toll like receptor 3)
- CD40 (CD40 molecule)
- REN (renin)
- SRI (sorcin)
- IL6 (interleukin 6)
- SMPD1 (sphingomyelin phosphodiesterase 1)
- CAD (carbamoyl-phosphate synthetase 2, aspartate transcarbamylase, and dihydroorotase)
- MVP (major vault protein)
- AGA (aspartylglucosaminidase)
- MAL (mal, T cell differentiation protein (MAL blood group))
- HP (haptoglobin)
- COIL (coilin)
- CD86 (CD86 molecule)
- POLE (DNA polymerase epsilon, catalytic subunit)
- FOXP3 (forkhead box P3)
- INS (insulin)
- MOG (myelin oligodendrocyte glycoprotein)
- MARCO (macrophage receptor with collagenous structure)
- VIM (vimentin)
- CD14 (CD14 molecule)
- TNF (tumor necrosis factor)
- EPCAM (epithelial cell adhesion molecule)
- CD28 (CD28 molecule)
- DAO (D-amino acid oxidase)
- CD68 (CD68 molecule)
- BAD (BCL2 associated agonist of cell death)
- TLR4 (toll like receptor 4)
- AFP (alpha fetoprotein)
- PDF (peptide deformylase, mitochondrial)
- INVS (inversin)
- GAL (galanin and GMAP prepropeptide)
- PRKN (parkin RBR E3 ubiquitin protein ligase)
- HLA-A (major histocompatibility complex, class I, A)
- TYROBP (transmembrane immune signaling adaptor TYROBP)
- CASP3 (caspase 3)
- PML (PML nuclear body scaffold)
- APC (APC regulator of Wnt signaling pathway)
- VIP (vasoactive intestinal peptide)
- IL12B (interleukin 12B)
- SQSTM1 (sequestosome 1)
- CD46 (CD46 molecule)
- MCC (MCC regulator of Wnt signaling pathway)
- CHAD (chondroadherin)
- CD19 (CD19 molecule)
- CIC (capicua transcriptional repressor)
- ITCH (itchy E3 ubiquitin protein ligase)
- NECTIN4 (nectin cell adhesion molecule 4)
- JAK1 (Janus kinase 1)
- CCL5 (C-C motif chemokine ligand 5)
- TLR2 (toll like receptor 2)
- CEACAM5 (CEA cell adhesion molecule 5)
- CD27 (CD27 molecule)
- CPE (carboxypeptidase E)
- DPT (dermatopontin)
- ABO (ABO, alpha 1-3-N-acetylgalactosaminyltransferase and alpha 1-3-galactosyltransferase)
- HLA-B (major histocompatibility complex, class I, B)
- STAT2 (signal transducer and activator of transcription 2)
- KY (kyphoscoliosis peptidase)
- MARS1 (methionyl-tRNA synthetase 1)
- ADAR (adenosine deaminase RNA specific)
- PRNT (prion locus lncRNA, testis expressed)
- C2 (complement C2)
- CD4 (CD4 molecule)
- SCD (stearoyl-CoA desaturase)
- PALM (paralemmin)
- TLR7 (toll like receptor 7)
- IL10 (interleukin 10)
- TNFSF11 (TNF superfamily member 11)
- MAVS (mitochondrial antiviral signaling protein)
- SARS1 (seryl-tRNA synthetase 1)
- APCS (amyloid P component, serum)
- TREM2 (triggering receptor expressed on myeloid cells 2)
- CFP (complement factor properdin)
- ERBB2 (erb-b2 receptor tyrosine kinase 2)
- MYC (MYC proto-oncogene, bHLH transcription factor)
- CD69 (CD69 molecule)
- APP (amyloid beta precursor protein)
- CCR5 (C-C motif chemokine receptor 5)
- RIGI (RNA sensor RIG-I)
- ASL (argininosuccinate lyase)
- SRC (SRC proto-oncogene, non-receptor tyrosine kinase)
- FAS (Fas cell surface death receptor)
- STAT1 (signal transducer and activator of transcription 1)
- BCR (BCR activator of RhoGEF and GTPase)
- SMS (spermine synthase)
- TLE5 (TLE family member 5, transcriptional modulator)
- ANG (angiogenin)
- MX1 (MX dynamin like GTPase 1)
- TG (thyroglobulin)
- CD38 (CD38 molecule)
- ADARB1 (adenosine deaminase RNA specific B1)
- RHO (rhodopsin)
- SLAMF1 (signaling lymphocytic activation molecule family member 1)
- IRF3 (interferon regulatory factor 3)
- CRP (C-reactive protein)
- IFNAR1 (interferon alpha and beta receptor subunit 1)
- HLA-DRB1 (major histocompatibility complex, class II, DR beta 1)
- IFIH1 (interferon induced with helicase C domain 1)
- NRL (neural retina leucine zipper)
- EGFR (epidermal growth factor receptor)
- MSC (musculin)
- C3 (complement C3)
- KIT (KIT proto-oncogene, receptor tyrosine kinase)
